Organism: Homo sapiens
Source: CellMarker 2.0
Tissue: Esophagus
Condition: Esophageal Cancer

Marker genes (2):
- FCER1A (Fc epsilon receptor Ia): experiment (PMID 33545035)
- HLA-DQA1 (major histocompatibility complex, class II, DQ alpha 1): experiment (PMID 33545035)

Cell type: Conventional dendritic cell(cDC), Esophagus, Esophageal Cancer
Cell Ontology: CL:0000990
Papers: A pan-cancer single-cell transcriptional atlas of tumor infiltrating myeloid cells. Cell 2021 (PMID 33545035)
